# si:dkey-197j19

Organism: Danio rerio
Source: FishEnrichr library GO Biological Process 2018
Set type: genes annotated to a Gene Ontology biological process

Genes (12):
- cdc42l (cell division cycle 42, like)
- cdh23 (cadherin related 23)
- cltcl1 (clathrin heavy chain like 1)
- csnk1g1 (casein kinase 1, gamma 1)
- gak (cyclin G associated kinase)
- met (MET proto-oncogene, receptor tyrosine kinase)
- mib1 (MIB E3 ubiquitin protein ligase 1)
- pik3c3 (phosphatidylinositol 3-kinase, catalytic subunit type 3)
- ppt1 (palmitoyl-protein thioesterase 1 (ceroid-lipofuscinosis, neuronal 1, infantile))
- wipf2a (WAS/WASL interacting protein family, member 2a)
- wipf2b (WAS/WASL interacting protein family, member 2b)
- zgc:100846 (zgc:100846)
